MP_ABNORMAL_CENTRAL_NERVOUS_SYSTEM_REGENERATION
Mus musculus, MSigDB 2026.2.Mm, Mammalian Phenotype Ontology

anomaly in the renewal, repair, and/or regrowth of central nervous system tissue following injury or disease

Exact source: MP:0003407

Members (11):
- Avil (advillin)
- C3 (complement component 3)
- Nos2 (nitric oxide synthase 2, inducible)
- Ptprf (protein tyrosine phosphatase receptor type F)
- Ptprs (protein tyrosine phosphatase receptor type S)
- Rhoq (ras homolog family member Q)
- Rtca (RNA 3'-terminal phosphate cyclase)
- Rtn4 (reticulon 4)
- Rtn4r (reticulon 4 receptor)
- Tnfrsf1a (tumor necrosis factor receptor superfamily, member 1a)
- Tnfrsf1b (tumor necrosis factor receptor superfamily, member 1b)
